Organism: Mus musculus
Source: miEAA, GO Annotations indirect mature

microRNAs (2):
- mmu-miR-143-3p
- mmu-miR-1896

microRNA set: establishment of secretory granule localization (GO:0032254)
